chronic lymphocytic leukemia
Drosophila melanogaster, Alliance of Genome Resources disease annotations

A lymphocytic leukemia characterized by over production of B-cells and their accumulation in bone marrow and blood.

Identifier: DOID:1040
Synonyms: B-cell chronic lymphocytic leukaemia; chronic lymphatic leukaemia; chronic lymphatic leukemia; chronic lymphocytic leukaemia; chronic lymphoid leukemia; CLL
Parent terms: is a lymphoma; is a lymphoid leukemia
Child terms with annotated genes: prolymphocytic leukemia (1); hairy cell leukemia (1)
Evidence codes: IEA electronic annotation

Associated genes (5):
- Ror (Ror): implicated via orthology, IEA based on ROR1 (Hsa)
- RpS15 (Ribosomal protein S15): implicated via orthology, IEA based on RPS15 (Sce)
- Myc (Myc): marker via orthology, IEA based on MYC (Hsa)
- Ak3 (Adenylate kinase 3): marker via orthology, IEA based on AK3 (Hsa)
- Tsr1 (Tsr1 ribosome assembly factor): implicated via orthology, IEA based on TSR1 (Sce)

Further genes annotated to more specific terms (2):
Gpxl, hop
